N-acetyl-beta-glucosaminyl-derivative 4-beta-N-acetylgalactosaminyltransferase activity
Danio rerio, Gene Ontology annotations

Catalysis of the reaction: an N-acetyl-beta-D-glucosaminyl derivative + UDP-N-acetyl-alpha-D-galactosamine = an N-acetyl-beta-D-galactosaminyl-(1->4)-N-acetyl-beta-D-glucosaminyl derivative + UDP + H+.

Identifier: GO:0033842
Synonyms: N-acetyl-beta-glucosaminyl-glycoprotein 4-beta-N-acetylgalactosaminyltransferase activity
Parent terms: is a acetylgalactosaminyltransferase activity
Aspect: molecular function
Evidence codes: IEA electronic annotation

Genes annotated directly: enables, IEA (4):
- b4galnt3a (beta-1,4-N-acetyl-galactosaminyltransferase 3a)
- b4galnt4a (beta-1,4-N-acetyl-galactosaminyltransferase 4a)
- b4galnt4b (beta-1,4-N-acetyl-galactosaminyltransferase 4b)
- b4galnt3b (beta-1,4-N-acetyl-galactosaminyltransferase 3b)
